ruffle organization
Rattus norvegicus, Gene Ontology annotations

A process that is carried out at the cellular level which results in the assembly, arrangement of constituent parts, or disassembly of a ruffle, a projection at the leading edge of a crawling cell.

Identifier: GO:0031529
Synonyms: ruffle organisation
Parent terms: is a plasma membrane bounded cell projection organization
Child terms with annotated genes: ruffle assembly (14)
Aspect: biological process
Evidence codes: IEA electronic annotation; IGI genetic interaction; IMP mutant phenotype; ISO sequence orthology; ISS sequence or structural similarity

Genes annotated directly (11):
- Csf1r (colony stimulating factor 1 receptor): involved in, ISS; ISO
- Plekha1 (pleckstrin homology domain containing A1): involved in, IEA; ISO
- Tpm1 (tropomyosin 1): involved in, IGI PMID:15897890
- Plek (pleckstrin): involved in, IEA; ISO
- Wdr72 (WD repeat domain 72): acts upstream of or within, ISO
- Palld (palladin, cytoskeletal associated protein): involved in, IMP PMID:16868024
- Coro1b (coronin 1B): involved in, ISO
- Carmil1 (capping protein regulator and myosin 1 linker 1): involved in, IEA; ISO
- Lpin1 (lipin 1): acts upstream of or within, ISO
- Ccl21 (C-C motif chemokine ligand 21): involved in, ISO
- Lima1 (LIM domain and actin binding 1): involved in, ISS; ISO

Further genes annotated to more specific terms (14):
Cspg4, Aif1, Inpp5k, Sh3bp1, Rac1, Pip5k1a, Bag4, Arf6, Ston1, Inppl1, Snx10, Aif1l, Arhgef26, Pdgfrb
